Factor: Atf4 (activating transcription factor 4)
Organism: Mus musculus
Source: ChIP-Atlas target genes
Method: ChIP-seq peaks within 1 kb of the transcription start site, averaged over public experiments; at most 1,000 genes are listed

Genes ranked by mean peak score (1000):
Aars1, Asns, Iars1, Shmt2, Yars1, S100pbp, Ppp1r15b, Chac1, Oasl1, Sars1, Mthfd2, Arl14ep, Eif1, Psat1, H4c14, Knl1, Herpud1, Hspa9, Slc3a2, Soat2, Gars1, Eif4ebp1, Txndc12, Btf3l4, Taco1,
Cars1, Mars1, Trib3, Nars1, Slc1a4, Pck2, Ddit3, Pycr1, Stk40, Xpot, Ank2, Ptprf, Pdap1, Bud31, Got1, Tars1, Slc7a11, Taf15, Eif2s2, Asmt, Gpt2, Slc19a2, Acot2, Bltp3a, Cebpg,
Rhbdd1, Ywhag, Zfp672, Sh3bp5l, Aldh18a1, Slc7a1, Clcn3, Kifc5b, Ttc9c, Hnrnpul2, Slc38a2, Ppp2r5a, Pbld2, Hnrnph3, Ogfod1, Nudt21, Vldlr, Fbxo11, Cyb5r1, Nfe2l1, Rbm4, Cnpy2, Nupr1, Phf10, Eif3c,
Gramd1b, Clic4, Rbm39, Hax1, Kifc1, Snx33, Sspn, Mideas, Plekhh3, Pemt, Iah1, Abraxas1, Tenm4, Ran, Trim66, Echs1, Atf3, Nfu1, Gm32856, Ormdl3, Slc38a7, Krtcap2, Klhl33, Eprs1, Wdr25,
Wars1, Arhgef2, Bcat1, B9d2, Atf6, Marchf6, Smim10l1, Dnaja3, B4galnt2, Eps15, Fgf21, Aldh1l2, Aff1, Atxn2l, Mthfr, Clcn6, Otub2, Mthfd1l, Zbtb38, Rpl7, Phyhd1, Ccp110, Fut1, Tpx2, Scpep1,
Gpx4, Coasy, Rnf213, Il23a, Dpf2, Itgb5, Ss18l2, Slc16a14, Fnbp4, Zbtb7b, Pop5, Tmtc2, Klhl12, Arid5a, Zfp696, Lmo4, Myd88, Acaa1a, Sh3tc2, Cry2, Fibin, Larp1, Lcn2, Serpinf1, Jdp2,
Ghitm, Flad1, Uqcrq, Rps6ka2, Csde1, Rchy1, Hmox1, Nrip2, Esyt1, Hdac8, Cmss1, Samd8, Abraxas2, Steap1, Ndrg1, Ptbp1, Irgq, Psmb3, Cdsn, Stard5, Tab2, Amacr, Lmbrd1, Lrif1, Ciao2a,
Becn1, Tmem154, Atp1a3, Zyg11b, Ift172, Nos2, Slc20a1, Rpl13a, Fdxr, Ruvbl2, Gys1, Ankrd11, Rad21, Eef1a1, Usp11, Prxl2c, Gtpbp4, Lrrk1, Vars1, Stc2, Grb10, Sertad2, Mff, Lhfpl2, Ankrd1,
Gm12258, Bag4, Zbtb18, D5Ertd579e, AY761185, Taf5, Or13c7d, Prdm16, Dnmt3l, Gtpbp2, Vps54, Cln5, Chek1, Fam13b, Spen, Pafah1b2, Lgals3, Mia2, Cd74, Sesn2, Stk25, Rab39b, Dhrs7, Usp6nl, Ptpn21,
Phgdh, Lrrc8a, Tnpo1, Glipr2, Ubr4, Ifitm6, Spata1, Gng5, Mmp19, Ccdc77, Ltbp3, Msmo1, Pkmyt1, Hlcs, Ostc, Vrk1, Cast, Slc6a9, Pacsin2, Ciart, Snrnp35, Nup93, Tgif1, Thyn1, Acad8,
Itgb7, Apba3, Actr3, Arhgap24, Zscan26, Ugt1a6a, Tcte3, Dynlt2a2, Dynlt2a3, Incenp, Mbnl2, Vmn2r4, Uri1, Pkdcc, Cilk1, Septin11, Ppp1r10, Ier2, Hjurp, A730008H23Rik, Spire2, Siah2, Ssu72, Mphosph9, Mtrfr,
Wwtr1, Kcnt2, Apobec1, H2aj, Plekha4, Gypa, Zc3h18, Inpp5b, Dennd4a, Snx12, Ipmk, Calhm6, Orai2, Sirpa, A630023A22Rik, Fancl, Pitpnb, Atp6v1f, Mib2, Ermard, Uvssa, Gsk3a, Slco1a5, Mat2b, Niban1,
Dennd2d, Adm2, Cp, Usp36, Cyp2ab1, Ptpn12, Isg20, 9930111J21Rik2, Spry4, Gpatch3, Armc5, Il1r1, Ctsh, Klhdc10, Pde1a, Gm3325, Anapc1, Cass4, Ermardl1, Dusp6, Krtap5-3, Rad23b, Manea, Kdm4a, Ermardl2,
Zbtb44, Csnk1g3, Tti2, Mindy4, Ubp1, Nucleolin, Entpd5, Bbof1, Saa3, Dop1b, Hmgn2, P3h2, Bola1, Them4, Spty2d1, Zfp938, Mrpl44, Klf4, Pla2g12a, Hook2, Zfhx4, Neurl4, 2810408A11Rik, Gsto1, Atg10,
Ankzf1, Dhrs9, Acox2, Ypel5, Mea1, Klhdc3, Bms1, Synj2, Bcar1, Cep295, Osmr, B3galt9, Mdfic, Tbce, Rpia, Dido1, Cdc14a, Cox6a2, Fbxo32, Ppp1r15a, Rab7, Ybx3, Slc38a1, Etf1, Zfp945,
9930111J21Rik1, Trib1, Tor3a, Spred1, Dpysl2, Bcl6, Slc41a3, Foxj3, Flywch2, Tmem240, Camk2d, Ascc2, Rab28, Mrpl24, D16Ertd472e, Or8g28, Emp2, Cotl1, Zbed3, Tank, Slc45a4, Mfap1b, Zfp493, Tmem41b, Il6ra,
Dhx33, AW209491, Surf6, Cd2bp2, Aacs, Wfs1, Slc9a9, Pibf1, Dis3, Sfi1, Nsun4, Abhd11, Pi16, Ifi44, Galnt9, Xrcc6, Tex261, Larp4, Desi1, Akr1b7, Wasf1, Srsf1, Cdc40, P2ry14, Arhgap17,
Creb5, Prkd2, Hdac5, Hal, Ep400, Dclre1c, Ndrg2, Mrps21, Maff, Kiz, Hspa14, Cdnf, Hipk3, Serpina3c, Akt1s1, Ascc3, Itpk1, Trem2, Prepl, Nfe2, Camkmt, Spns1, Sec23ip, Trak1, Ppm1f,
Ulk2, Ptgs2, Pnkp, Tnfaip6, Kctd15, Tecpr1, Rpl10a, Hoxa1, Acss2, Tm4sf5, Fcrlb, Serpinb9f, Islr2, Edem3, Otud7b, Ppp1r8, Ddit4, Wdr76, Tspyl4, Mfap1a, Sltm, Ctsl, Recql4, Ostn, Lrrc14,
Prss21, Morc3, Dcbld1, Map1b, Dus4l, Cog5, Dus3l, Man1b1, Cyp51, Scamp5, Ubqln1, Slc35b4, Prr5l, Hyls1, Alg5, Tfe3, Casp4, Fth1, Ensa, Zbtb35, Adar, Ikzf5, Acadsb, Dgat2, Bbs5,
Fetub, Umad1, Rpa3, Acin1, Xbp1, Serpinb9g, Clp1, Lztfl1, Tbc1d31, Hoxb9, Rab40c, Prkag2, Hnrnph1, Qtrt2, Ccdc191, Atf4, Tuba1c, Gas7, Cdpf1, Tmem268, Tmco6, Mocos, Leng9, Kcnj1, Gpr84,
Prune1, Mindy1, Snx10, Ttc27, Chd2, Nfkbil1, Atp6v1g2, Ubr2, S100a8, Pnrc2, Ogt, Orc2, Il3ra, Prdx6, Mrpl54, Il6, Tigd2, Or4k15c, Slc30a4, Nat9, Gemin2, Prmt3, Pcgf1, Pgap3, Atg16l1,
Mocs1, Kazald1, Dus2, Ddx28, Tarm1, Pcnp, Adi1, Natd1, Pdss1, Zfp930, Zfp35, Slc25a39, Prss12, Nt5dc3, Myl12a, C5ar2, Hrh1, Ccny, Anp32b, 2610008E11Rik, Wfdc21, Tbrg1, Gas2l3, Fbln5, Mpc2,
Dcaf6, Spata31e2, Retreg1, Tgm2, Prr14, Eif4a1, Zfp623, Rc3h2, Ppip5k2, Gin1, Cep120, Bcl10, Vwc2l, H1f10, Zcchc2, E4f1, Mctp1, Fgd3, 1700028K03Rik, Blmh, Vegfa, Ptch1, 2010315B03Rik, Tcea1, Pard6a,
Brd3os, Acd, Ypel3, Snai3, Ccni, Ilf2, Tubb3, Mknk1, Fn1, Cfl2, Neil1, Slit2, Npr1, Cul5, Rmnd5a, Clcn4, Gstt1, Krtap3-1, Igsf23, Hnrnpa3, Abcc5, Tbc1d13, Kdm5a, Mdm4, Zfp790,
Zfp825, Srsf2, Mfsd11, Arpin, Tfam, Tyw3, Mmp8, Mbd2, Fpr1, Cryz, Smg8, Skida1, Cndp2, Ankmy1, Tbc1d17, Cd1d2, Slc7a3, Rab44, Trmt61a, Rpe, Polr2m, Dennd2b, Dstyk, Stx18, Sphk2,
Rtcb, Rpl18, Or52d3, Ahi1, Sh2b3, Ccdc97, Rad51ap1, Ferry3, Clpb, Cdk4, Snf8, Per1, Dnph1, Cox19, Sf3b2, Plekhg1, Arhgef1, Zrsr2-ps1, Nfkbiz, Crls1, Snx27, Naa25, Gstp3, Micos13, Dnaaf10,
Pno1, Abcf2, Calcrl, Tmem87b, Tex14, Rad51c, Klhl24, Tomm6, Nnmt, Yipf2, Timm29, Tal1, Snai2, Pabpc1, Ttc41, Mrpl21, Ighmbp2, Hsp90b1, Eid2b, Rasgrp2, Pgk1, Ndc1, Rhoj, Pdgfrb, Avil,
Ppp2r2d, Mapk1ip1, Cops9, Prex2, Vnn3, Pcf11, Smad6, Fut7, Trappc5, Mtbp, Mrpl13, Kif5b, Gpsm1, Gabpb1, Lrtm1, Erlec1, Asb3, Nradd, Lrrc51, Hmbs, Oxsm, Man2c1, Zfp775, Il1rn, Rnase2a,
Nop16, Ifit3, Higd2a, Apmap, Clec4e, Spi1, Chst11, Sipa1l1, Map3k8, Rab11fip1, Camp, Triqk, Lsg1, Ddx50, Or5m12, Gdf15, Rnf149, Lrrc61, Lcorl, Ptgfr, Nup35, Tob2, Tnfsf13b, Med21, Itih2,
Loxl1, Lman2, Trim56, Thoc6, Metrn, Hcfc1r1, Ctbs, Tmem222, Plekhm1, Cactin, Rnase10, Mtr, Ffar4, Rsrp1, Flot1, Tmem150b, Ergic1, Ugt1a6b, Lmod1, Akr1b1, Arhgef28, Fggy, Clec12a, Fdft1, P4ha2,
Dtnbp1, Cmklr1, Primpol, Casp3, Usp2, Tmbim1, Serpini1, Pdcd10, Esrra, B3glct, Dtx4, Zbtb10, Gpr146, Tchhl1, Prep, Mapk14, Hmgxb3, Slc33a1, Ncoa4, Mnt, Dedd2, Adora2a, Foxp2, Fam168a, Syncrip,
Paqr7, P2ry6, Zup1, Hsd3b1, Atp7b, Alg11, Kat7, Slc15a3, Ptcd1, Cpsf4, Psmb5, Pdzd7, Commd1, Zfp729a, Tfec, Gpr153, Atg14, Akt2, Sumo1, Mndal, Meis1, Chpt1, Epo, Degs1, Islr,
Ankrd44, Nop14, Mt2, Grk4, Ap5s1, Kctd16, Hmgb2, Mei4, Dars2, Bacc1, Ppp1r27, Mcrip1, Iqsec1, Gprin3, Dusp18, 4921536K21Rik, Mis18bp1, Gcc1, Clcf1, Trim24, Gpr137b, Ifi204, H3c13, Eps8, Cyp4f18,
Cpb1, Tpr, Odr4, Nt5c3, Dnpep, Chmp7, Plscr2, Ube2m, Marchf1, Hyou1, Gns, Zfand3, Uba7, Kif21b, Itga11, Zfp65, Col5a1, Serpina3g, Arhgef25, Hk2, Trabd2b, Cd1d1, Cenatac, AI987944, Ift56,
Ccdc47, Tmem50a, Ifngr2, Dhrs7b, Commd6, Fam111a, Cela1, Lrrc17, Tlr3, Mgmt, Ino80, Arl11, Zfp516, Fndc3a, Eif4b, Smarcad1, Il13ra2, Coq5, Aldh3a2, Zfp750, Rassf5, Nfib, Llph, Gnpnat1, Dhps,
Acbd3, Tpcn1, Rab30, Drc10, Tasp1, Frrs1, Card9, Pex16, Gm11544, Fhip2a, Sugt1, Nub1, Mtf1, Ltbr, Sorbs1, Nek6, Zfp607a, Tnfsf14, Samhd1, Glipr1, Aoc1l1, Asic4, Gvin1, Gvin2, Commd4,
Capn10, Arl6ip5, 1700030J22Rik, Fosb, Klra2, Naxd, Morf4l2, Miip, Fv1, Psmg2, Cep76, Atp5mg, Tspyl2, Sh3bp4, Wdr36, Zfp839, Scn5a, Nars2, Rtl8b, Lrmda, C3, Acox3, Synj2bp, Ndufa13, S2bpcox16,
Angptl8, Ubald2, Sulf1, Orm1, Siral2, Uros, Sbf2, Rhoq, Gch1, Cdca7, Relch, Pign, Oxnad1, Dph3, Rora, Irak3, Atp13a3, Mllt10, Dlgap4, Ccrl2, Trim12a, Tle4, Josd2, Imp3, Tnfsf8,
Nrip1, Kdsr, Tcf3, Ralgapb, Syde1, Hspa4, Hadh, Mcm3, Bcl2l14, Acot6, Spsb2, E2f8, Hnrnpf, Fam98b, Stam, Hp, Ehd1, Atrnl1, Traf3ip2, Sos2, Smpd3, Mllt11, Fbxo42, Cdc42se1, Ldhb
